CDKL5 (cyclin dependent kinase like 5)
Homo sapiens, KEA3, HIPPIE library

Content: binding partners from HIPPIE

Interacting proteins (20):
TRIM25 CDH1 SAR1B SKIC2 DHX38 PRKG2 MACF1 SERPINB8 GRB2 KLHL20 MECP2 MGMT HDGFL2 ABL1 RABL6 HDGFL3 CDKL5 DHX16 FYN UBAP2
